Set: RPL18A
Species: Homo sapiens
Database: Enrichr library BioPlex 2017
Set type: proteins that physically interact with the named protein or belong to its complex
Resource: http://bioplex.hms.harvard.edu/

Genes (88):
- BBX (BBX high mobility group box domain containing)
- BMS1 (BMS1 ribosome biogenesis factor)
- BRIX1 (biogenesis of ribosomes BRX1)
- C8orf33 (chromosome 8 open reading frame 33)
- CEBPZ (CCAAT enhancer binding protein zeta)
- CENPU (centromere protein U)
- CNBP (CCHC-type zinc finger nucleic acid binding protein)
- CPNE4 (copine 4)
- DDX10 (DEAD-box helicase 10)
- DDX24 (DEAD-box helicase 24)
- DDX27 (DEAD-box helicase 27)
- DDX31 (DEAD-box helicase 31)
- DDX51 (DEAD-box helicase 51)
- DDX54 (DEAD-box helicase 54)
- DDX56 (DEAD-box helicase 56)
- DHX30 (DExH-box helicase 30)
- DHX8 (DEAH-box helicase 8)
- DKC1 (dyskerin pseudouridine synthase 1)
- EBNA1BP2 (EBNA1 binding protein 2)
- EXOSC10 (exosome component 10)
- FTSJ3 (FtsJ RNA 2'-O-methyltransferase 3)
- GLYR1 (glyoxylate reductase 1 homolog)
- GNL2 (G protein nucleolar 2)
- GTPBP4 (GTP binding protein 4)
- IMP4 (IMP U3 small nucleolar ribonucleoprotein 4)
- MAGEB10 (MAGE family member B10)
- MYBBP1A (MYB binding protein 1a)
- NAT10 (N-acetyltransferase 10)
- NGDN (neuroguidin)
- NOC2L (NOC2 like nucleolar associated transcriptional repressor)
- NOC3L (NOC3 like DNA replication regulator)
- NOL6 (nucleolar protein 6)
- NOP2 (NOP2 nucleolar protein)
- NOP53 (NOP53 ribosome biogenesis factor)
- NSA2 (NSA2 ribosome biogenesis factor)
- PATZ1 (POZ/BTB and AT hook containing zinc finger 1)
- PDCD11 (programmed cell death 11)
- POP4 (POP4 ribonuclease P/MRP subunit)
- PPAN-P2RY11 (PPAN-P2RY11 readthrough)
- PRDM5 (PR/SET domain 5)
- PRKRA (protein activator of interferon induced protein kinase EIF2AK2)
- PRR11 (proline rich 11)
- PUM3 (pumilio RNA binding family member 3)
- RBM28 (RNA binding motif protein 28)
- RBM34 (RNA binding motif protein 34)
- RBM4 (RNA binding motif protein 4)
- REXO4 (RNA exonuclease 4)
- RFC1 (replication factor C subunit 1)
- RIOX2 (ribosomal oxygenase 2)
- RMP64 (ribonuclease MRP subunit p64)
- RPF1 (ribosome production factor 1 homolog)
- RPL10A (ribosomal protein L10a)
- RPL13 (ribosomal protein L13)
- RPL18 (ribosomal protein L18)
- RPL23A (ribosomal protein L23a)
- RPL28 (ribosomal protein L28)
- RPL3 (ribosomal protein L3)
- RPL30 (ribosomal protein L30)
- RPL32 (ribosomal protein L32)
- RPL37A (ribosomal protein L37a)
- RPL4 (ribosomal protein L4)
- RPL7A (ribosomal protein L7a)
- RPL8 (ribosomal protein L8)
- RRP1B (ribosomal RNA processing 1B)
- RRP7A (ribosomal RNA processing 7 homolog A)
- RRP8 (ribosomal RNA processing 8)
- RRS1 (regulator of ribosome synthesis 1)
- RSBN1 (round spermatid basic protein 1)
- SDAD1 (SDA1 domain containing 1)
- SRBD1 (S1 RNA binding domain 1)
- SRP68 (signal recognition particle 68)
- SRRM1 (serine and arginine repetitive matrix 1)
- STAU1 (staufen double-stranded RNA binding protein 1)
- TAF1C (TATA-box binding protein associated factor, RNA polymerase I subunit C)
- TAF1D (TATA-box binding protein associated factor, RNA polymerase I subunit D)
- THAP7 (THAP domain containing 7)
- TRMT1L (tRNA methyltransferase 1L)
- TSPYL1 (TSPY like 1)
- TSPYL2 (TSPY like 2)
- TTF1 (transcription termination factor 1)
- TUT7 (terminal uridylyl transferase 7)
- URB1 (URB1 ribosome biogenesis factor)
- URB2 (URB2 ribosome biogenesis homolog)
- WDR36 (WD repeat domain 36)
- YTHDC2 (YTH N6-methyladenosine RNA binding protein C2)
- ZC3HAV1 (zinc finger CCCH-type containing, antiviral 1)
- ZNF689 (zinc finger protein 689)
- ZNF71 (zinc finger protein 71)
